microRNA set: CGGGGCU
Species: Rattus norvegicus
Database: miEAA, miRBase Seed family mature

microRNAs (1):
- rno-miR-762
